# spermatogenic failure 95

Organism: Rattus norvegicus
Source: Rat Genome Database disease ontology annotations
Evidence codes: ISO sequence orthology

A spermatogenic failure characterized by multiple morphologic abnormalities of the sperm flagella and markedly reduced progressive sperm motility that has material basis in homozygous mutation in the CFAP57 gene on chromosome 1p34.2.

Genes annotated directly (1):
- Cfap57 (cilia and flagella associated protein 57): ISO from OMIM

Identifier: DOID:0070594
Synonyms: CFAP57-RELATED DISORDER; SPGF95
Parent terms: is a autosomal recessive disease; is a spermatogenic failure
